Organism: Homo sapiens
Source: miEAA, miRWalk GO mature

microRNAs (32):
hsa-miR-193b-3p, hsa-miR-186-5p, hsa-miR-125a-5p, hsa-miR-128-3p, hsa-miR-375-3p, hsa-miR-124-3p, hsa-miR-215-5p, hsa-miR-138-5p, hsa-miR-106b-5p, hsa-miR-148b-3p, hsa-miR-218-5p, hsa-miR-33a-5p, hsa-miR-31-5p, hsa-miR-122-5p, hsa-miR-26b-5p, hsa-miR-101-3p, hsa-miR-484, hsa-miR-96-5p, hsa-miR-181a-5p, hsa-miR-130b-3p, hsa-miR-183-5p, hsa-let-7g-5p, hsa-let-7a-5p, hsa-miR-23b-3p, hsa-miR-93-5p,
hsa-miR-192-5p, hsa-miR-877-3p, hsa-miR-24-3p, hsa-miR-548b-3p, hsa-miR-335-5p, hsa-miR-1-3p, hsa-miR-615-3p

microRNA set: GO0051018 protein kinase a binding
